# MDAMB231_BREAST

Organism: Homo sapiens
Source: Harmonizome dataset CCLE Cell Line Proteomics
Set type: cell line
Association: gene-cell line associations by differential expression of genes across cell lines
Measurement: protein expression by mass spectrometry

Invasive Breast Carcinoma cell line (Cancer Cell Line Encyclopedia)

Genes (315):
RPS19BP1 CKMT2 TRIM22 PUS1 ANKRD49 CLINT1 ZMIZ2 DOT1L FBXW11 FAM219A PLP1 NDFIP1 R3HCC1L IKZF2 FBRSL1 ZNF385A RNF166 TTC33 MED10 AVEN AIF1 TOMM7 CACTIN ARNT CADPS
TMEM68 PBX2P1 TRAK1 KAT2A BCS1L TMEM161A HAT1 SPRYD4 UBQLN3 RIDA JAK3 OTUD3 AKR1B15 ATF2 ATP8B1 GAPDHS NCOA2 PTPN23 METTL18 PTER PPP6R3 MATR3 LDAF1 CDH1 AHNAK
PYURF PPDPF HUS1 GOLGA1 BCL7C DCDC1 NECTIN3 RBM28 TTC21B MTAP ASB6 EPHA7 TMEM41B RSF1 MPZL2 TSLIG2 SOX6 CORO2A GSTZ1 NBN PIEZO1 COBLL1 PCMT1 SURF2 SMG9
RABEP1 RIN3 ELOB TBCD ATP5F1B POC1B-GALNT4 CHPF2 IKZF1 NKX2-1 SPAST ALDH5A1 FKBP4 MRM2 OARD1 POU2F1 PKP1 MRPL48 RNF214 KANSL2 MRPS21 KIF13A RAD17 OSBPL10 JADE1 ZC3HAV1L
EIF6 YAF2 SUSD5 NT5C3A MLEC GTF2E2 SERPINA1 FKBP5 ATAD1 BARD1 EXOC2 RRS1 RTRAF BCAR1 KTI12 CTNNBL1 CRTC1 NDUFB3 PWP2 LAMA1 KDM5B SERPINB1 CHD1L VHL DDX3Y
PPP1R12C TBPL1 UGT1A6 KAT8 RAB17 STRN3 MMACHC COLGALT1 OGDH ARHGAP35 WDR73 HLA-DPA1 CMTR1 METTL15 CLIC5 HSD17B7 SMUG1 AGO2 NEDD4 PPIL1 EIF3J HEMGN FAM204A TOR3A GPN3
ZNF184 TMT1A RUVBL1 TRPS1 FASTKD5 MEA1 LAGE3 TPM1 PPA2 GAS6 SMC1B RNPEP HSD17B12 HNRNPUL1 TERF2IP UBAC2 VPS72 NCAM1 COX7A2 MOSPD1 ACTBL2 PPIG THAP12 RBM7 NUP85
CWC15 RRN3 SUMO1 NOSTRIN DNAJC2 EIF5 HLA-DMB KDM3B CLCN5 TPT1 SF3B5 FST NSMCE1 PLD2 NGDN TATDN2 IQCB1 DCTPP1 PPP1R21 CORO1B RAP2C GLRX5 TANGO2 NIT2 PANK3
CNPY4 PLEKHG2 MPP1 YARS2 IGHM RNF126 PPP2CA PSMA1 SPINT1 AUP1 MTREX PBXIP1 SDHC MCM2 SMARCA4 ESCO2 HARS1 HDGFL2 CARNMT1 SERPINF2 NFIX FIBP ACO2 SMARCC2 MAZ
EXOSC7 IL1RN TXNL4B EIF3C GLUL ERLIN2 PNISR DDX39A KIF16B ARID3B SENP1 KITLG FEM1B IVL APOL2 SF3A2 CREG1 CCM2 PALM WDR74 SOX5 OSBPL8 NOSIP CSNK1G1 LGALS9
MAST2 TNFRSF12A AKAP8 MCM10 CA5B APOBR KANK4 RTN3 NDUFA11 RASSF1 CD109 ATP5MG PRPF3 FAM117B SH2B1 ARHGAP42 ANAPC11 E4F1 RPS6KB2 WIPF1 ZNF219 SOD3 SLC25A21 SUCO SMU1
PPP1R2 GLG1 NCBP3 AKAP6 PLXDC2 TUBB2B CD33 GNL3 NIFK GSR ANXA11 ST13 TTPAL SNRPB2 ANKRD26 MAPRE1 FAM185A PEX1 CRIPT POLR2D GNAQ TSPAN10 CYLD H4C1 VAMP7
ISOC1 TAF1C WDR89 CDT1 NIT1 HSBP1 SPNS1 ZER1 RPS16 CBFB TRIM24 ESRRA TRMT61B ALG10 POLR2G

Link: https://depmap.org/portal/cell_line/MDAMB231_BREAST
